negative regulation of protein phosphorylation
Canis lupus familiaris, Gene Ontology annotations

Any process that stops, prevents or reduces the rate of addition of phosphate groups to amino acids within a protein.

Identifier: GO:0001933
Synonyms: down regulation of protein amino acid phosphorylation; down-regulation of protein amino acid phosphorylation; downregulation of protein amino acid phosphorylation; negative regulation of protein amino acid phosphorylation
Parent terms: is a regulation of protein phosphorylation; is a negative regulation of protein modification process; is a negative regulation of phosphorylation
Regulates: negatively regulates protein phosphorylation
Child terms with annotated genes: negative regulation of protein kinase activity (2); negative regulation of peptidyl-tyrosine phosphorylation (1)
Aspect: biological process
Evidence codes: ISS sequence or structural similarity

Genes annotated directly (1):
- PRKDC (protein kinase, DNA-activated, catalytic subunit): involved in, ISS

Further genes annotated to more specific terms (2):
- AIDA (axin interactor, dorsalization associated)
- ERRFI1 (ERBB receptor feedback inhibitor 1)
